GO term: glycine C-acetyltransferase activity
Species: Mus musculus
Database: Gene Ontology annotations
Description: Catalysis of the reaction: acetyl-CoA + glycine = L-2-amino-3-oxobutanoate + CoA.
Identifier: GO:0008890
Parent terms: is a C-acetyltransferase activity; is a amino acid acyltransferase activity
Aspect: molecular function
Evidence codes: IEA electronic annotation; ISS sequence or structural similarity

Genes annotated directly (1):
- Gcat (glycine C-acetyltransferase (2-amino-3-ketobutyrate-coenzyme A ligase)): enables, IEA; ISS
